Transcription factor: chn (charlatan)
Species: Drosophila melanogaster
Database: TFLink, small-scale evidence

Targets (2):
- emc (extra macrochaetae): electrophoretic mobility shift assay [REDfly]; PMID 20965965, 21762412
- hry (hairy): electrophoretic mobility shift assay [REDfly]; PMID 20965965, 21762412
